GO term: L-serine ammonia-lyase activity
Species: Canis lupus familiaris
Database: Gene Ontology annotations
Description: Catalysis of the reaction: L-serine = pyruvate + NH4+.
Identifier: GO:0003941
Synonyms: L-serine deaminase activity; L-serine hydro-lyase (deaminating) activity
Parent terms: is a ammonia-lyase activity
Aspect: molecular function
Evidence codes: IBA biological aspect of ancestor; IEA electronic annotation

Genes annotated directly (4):
- A0A8I3MNV6: enables, IEA
- SDS (serine dehydratase): enables, IEA; IBA
- SDSL (serine dehydratase like): enables, IEA
- SGSM2 (small G protein signaling modulator 2): enables, IEA
